Organism: Homo sapiens
Source: miEAA, miRTarBase mature

microRNAs (78):
hsa-miR-103a-3p, hsa-miR-10b-5p, hsa-miR-124-3p, hsa-miR-1296-5p, hsa-miR-150-5p, hsa-miR-155-5p, hsa-miR-200c-3p, hsa-miR-20b-5p, hsa-miR-211-3p, hsa-miR-2116-3p, hsa-miR-212-5p, hsa-miR-223-3p, hsa-miR-23b-3p, hsa-miR-2681-5p, hsa-miR-26b-5p, hsa-miR-2909, hsa-miR-29a-3p, hsa-miR-302a-3p, hsa-miR-302b-3p, hsa-miR-302d-3p, hsa-miR-3125, hsa-miR-3150b-3p, hsa-miR-3158-3p, hsa-miR-3189-3p, hsa-miR-345-3p,
hsa-miR-361-5p, hsa-miR-362-5p, hsa-miR-372-3p, hsa-miR-376a-3p, hsa-miR-3916, hsa-miR-4257, hsa-miR-4270, hsa-miR-4290, hsa-miR-4441, hsa-miR-4446-3p, hsa-miR-4492, hsa-miR-4498, hsa-miR-4505, hsa-miR-450b-3p, hsa-miR-4705, hsa-miR-4713-5p, hsa-miR-4731-5p, hsa-miR-4772-5p, hsa-miR-4784, hsa-miR-5001-5p, hsa-miR-500b-5p, hsa-miR-5088-5p, hsa-miR-5186, hsa-miR-524-5p, hsa-miR-532-3p,
hsa-miR-5582-5p, hsa-miR-5591-3p, hsa-miR-5787, hsa-miR-622, hsa-miR-638, hsa-miR-660-5p, hsa-miR-6754-5p, hsa-miR-6757-3p, hsa-miR-6779-3p, hsa-miR-6800-5p, hsa-miR-6802-5p, hsa-miR-6804-5p, hsa-miR-6847-5p, hsa-miR-6849-3p, hsa-miR-6856-3p, hsa-miR-6859-5p, hsa-miR-6872-3p, hsa-miR-6894-5p, hsa-miR-7154-3p, hsa-miR-762, hsa-miR-765, hsa-miR-766-5p, hsa-miR-769-3p, hsa-miR-7976, hsa-miR-7977,
hsa-miR-8071, hsa-miR-885-5p, hsa-miR-892b

microRNA set: CDK2
